Organism: Danio rerio
Source: FishEnrichr library GO Biological Process 2018
Set type: genes annotated to a Gene Ontology biological process

Genes (12):
- abraxas1 (abraxas 1, BRCA1 A complex subunit)
- babam1 (BRISC and BRCA1 A complex member 1)
- babam2 (BRISC and BRCA1 A complex member 2)
- brca2 (BRCA2 DNA repair associated)
- mre11a (MRE11 homolog A, double strand break repair nuclease)
- nhej1 (nonhomologous end-joining factor 1)
- nipbla (NIPBL cohesin loading factor a)
- nipblb (NIPBL cohesin loading factor b)
- rbbp8 (retinoblastoma binding protein 8)
- rpa1 (replication protein A1)
- rpa3 (replication protein A3)
- xrcc6 (X-ray repair cross complementing 6)

Gene list: xrcc5
